Alzheimer disease-presenilin pathway
Homo sapiens, Harmonizome dataset PANTHER Pathways

Link: http://www.pantherdb.org/pathway/pathDetail.do?clsAccession=P00004
Set type: pathway
Association: protein-pathway associations from curated pathways
Measurement: association by literature curation

Genes (98):
WNT2, MMP27, WNT5B, ACTBL2, FZD5, TCF7L2, RBPJL, BACE1, WNT3A, MMP21, ACTG1, WNT9B, MMP15, NOTCH2, FZD7, LRP3, APH1B, ACTA1, WNT8B, MMP13, TRPC6, LRP6, DVL3, FZD3, NOTCH1,
FZD6, APP, WNT6, FZD1, FZD9, GSK3B, TRPC4, WNT10A, JUP, MMP17, RBPJ, LRP1, LRP4, NOTCH4, WNT1, CDH1, WNT11, ADAM17, MMP14, DVL2, KAT5, PSEN2, LEF1, WNT4, LRP1B,
ERN1, CTNNB1, TRPC7, FURIN, MMP25, PSENEN, ACTA2, WNT16, PSEN1, NECTIN1, CD44, NOTCH3, AFDN, FZD10, MMP1, WNT8A, MMP7, WNT9A, DVL1, FZD8, ACTG2, FZD2, MMP24, WNT10B, ACTC1,
LRP5, TCF7L1, ERBB4, MMP20, MMP8, MMP19, FZD4, MMP2, WNT7B, WNT3, ACTR2, TRPC1, ACTB, MMP16, MMP9, MMP23B, NCSTN, WNT7A, WNT2B, CDH3, WNT5A, TRPC5, LRP2
